Disease: Omenn syndrome
Species: Xenopus tropicalis
Database: Alliance of Genome Resources disease annotations
Description: A severe combined immunodeficiency that has material basis in the RAG1 and RAG2 genes on chromosome 11p and the Artemis gene on chromosome 10p. It is characterized by erythroderma, desquamation, alopecia, chronic diarrhea, failure to thrive, lymphadenopathy, and hepatosplenomegaly.
Identifier: DOID:0060010
Synonyms: combined immunodeficiency with hypereosinophilia; familial reticuloendotheliosis, with eosinophilia; Omenn's syndrome; Omenns syndrome; severe combined immunodeficiency with hypereosinophilia
Parent terms: is a syndrome; is a severe combined immunodeficiency; is a Eosinophilia
Evidence codes: IEA electronic annotation

Associated genes (5):
- rag2 (recombination activating gene 2): implicated via orthology, IEA based on RAG2 (Hsa), Rag2 (Mmu)
- rag1 (recombination activating gene 1): implicated via orthology, IEA based on RAG1 (Hsa), Rag1 (Mmu)
- psmb7 (proteasome (prosome, macropain) subunit, beta type, 7): implicated via orthology, IEA based on PUP1 (Sce)
- psmb7.2 (proteasome subunit beta 7): implicated via orthology, IEA based on PUP1 (Sce)
- dclre1c (DNA cross-link repair 1C): implicated via orthology, IEA based on DCLRE1C (Hsa)
